# positive regulation of neuron apoptotic process (GO:0043525)

Organism: Drosophila melanogaster
Source: FlyEnrichr library GO Biological Process GeneRIF Predicted zscore
Set type: genes predicted for the term from their co-expression with genes already linked to it

Genes (22):
- Ephrin (ephrin)
- jing (jing)
- fz (frizzled)
- Eph (Eph receptor tyrosine kinase)
- chm (chameau)
- comm (commissureless)
- aPKC (atypical protein kinase C)
- AGO1 (Argonaute-1)
- Dlip3 (Dorsal interacting protein 3)
- Wnt5 (Wnt oncogene analog 5)
- trn (tartan)
- chn (charlatan)
- Cip4 (Cdc42-interacting protein 4)
- exd (extradenticle)
- noc (no ocelli)
- S6kII (Ribosomal protein S6 kinase II)
- snRNP-U1-70K (small ribonucleoprotein particle U1 subunit 70K)
- PlexB (Plexin B)
- emc (extra macrochaetae)
- Cap-H2 (Chromosome associated protein H2)
- Ten-a (Tenascin accessory)
- CtBP (C-terminal Binding Protein)
